PMC3920129 F3
Homo sapiens, Enrichr library PFOCR Pathways 2023

Study: PMC3920129
Set type: genes read from a pathway figure of a published paper
Resource: https://pfocr.wikipathways.org/

Genes (10):
IRF3, IRF7, MYD88, TIRAP, TLR1, TLR2, TLR3, TLR4, TLR5, TLR9
